Compound: U46619
Species: Homo sapiens
Database: Probes & Drugs

Targets (11):
- LMNA (lamin A/C): biochemical pActivity 4.45
- PTGDR (prostaglandin D2 receptor): agonist; biochemical pActivity 5.65
- PTGDR2 (prostaglandin D2 receptor 2): agonist; biochemical pActivity 5.5
- PTGER1 (prostaglandin E receptor 1): agonist; biochemical pActivity 4.5
- PTGER2 (prostaglandin E receptor 2): agonist; biochemical pActivity 4.9
- PTGER3 (prostaglandin E receptor 3): agonist; biochemical pActivity 4.9
- PTGER4 (prostaglandin E receptor 4): agonist; biochemical pActivity 5.7
- PTGFR (prostaglandin F receptor): agonist; biochemical pActivity 6.6
- PTGIR (prostaglandin I2 receptor): agonist; biochemical pActivity 4.2
- RORC (RAR related orphan receptor C): biochemical pActivity 4.8
- TBXA2R (thromboxane A2 receptor): agonist; biochemical pActivity 7.65
